microRNA set: nucleolus
Species: Homo sapiens
Database: miEAA, miRPathDB GO Cellular component mature

microRNAs (77):
- hsa-miR-548aq-5p
- hsa-miR-1207-5p
- hsa-miR-3148
- hsa-miR-548bb-5p
- hsa-miR-423-3p
- hsa-miR-96-5p
- hsa-miR-221-3p
- hsa-miR-558
- hsa-miR-1296-5p
- hsa-miR-34a-5p
- hsa-miR-192-5p
- hsa-miR-548j-5p
- hsa-miR-548b-5p
- hsa-miR-130b-3p
- hsa-miR-548k
- hsa-miR-155-5p
- hsa-miR-548as-5p
- hsa-miR-548a-5p
- hsa-miR-548o-5p
- hsa-miR-1-3p
- hsa-miR-30c-5p
- hsa-miR-559
- hsa-miR-484
- hsa-miR-744-5p
- hsa-miR-125a-5p
- hsa-miR-548y
- hsa-miR-548ad-5p
- hsa-miR-331-3p
- hsa-miR-548ap-5p
- hsa-miR-324-3p
- hsa-miR-181b-5p
- hsa-miR-149-5p
- hsa-miR-548av-5p
- hsa-miR-548ar-5p
- hsa-miR-8078
- hsa-miR-100-5p
- hsa-miR-16-5p
- hsa-miR-4487
- hsa-let-7b-5p
- hsa-miR-6073
- hsa-miR-548h-5p
- hsa-miR-92b-3p
- hsa-miR-6077
- hsa-miR-24-3p
- hsa-miR-203a-3p
- hsa-miR-548ak
- hsa-miR-93-5p
- hsa-miR-548c-5p
- hsa-miR-99a-5p
- hsa-miR-548am-5p
- hsa-miR-25-3p
- hsa-miR-92a-3p
- hsa-miR-8054
- hsa-miR-222-3p
- hsa-miR-877-3p
- hsa-miR-548d-5p
- hsa-miR-548ab
- hsa-miR-548ae-5p
- hsa-miR-96-3p
- hsa-miR-30a-5p
- hsa-miR-3179
- hsa-miR-378a-3p
- hsa-miR-218-5p
- hsa-miR-186-5p
- hsa-miR-193b-3p
- hsa-miR-1226-3p
- hsa-miR-215-5p
- hsa-miR-101-3p
- hsa-miR-505-5p
- hsa-miR-23b-3p
- hsa-miR-505-3p
- hsa-miR-548ay-5p
- hsa-miR-548i
- hsa-miR-548w
- hsa-miR-151a-5p
- hsa-miR-548au-5p
- hsa-miR-615-3p
